GO term: sn-glycerol 3-phosphate binding
Species: Escherichia coli K-12
Database: Gene Ontology annotations
Description: Binding to sn-glycerol 3-phosphate.
Identifier: GO:1902516
Parent terms: is a anion binding; is a carbohydrate derivative binding
Aspect: molecular function
Evidence codes: IDA direct assay

Complexes and other annotated entities (1):
- sn-glycerol-3-phosphate ABC transporter complex: enables, IDA PMID:23013274
